PMC9088131-13073 2022 1051 MOESM2 ESM.xlsx-Dura Endo PC-GO BP Blood Vessel Morphogenesis Ex RHOB FLT1 RAMP2 FLT1
Homo sapiens, Enrichr library Rummagene kinases

Study: PMC9088131
Set type: gene sets mined from supplementary tables of open-access papers
Resource: https://rummagene.com/

Genes (23):
CCDC85B CD9 COL15A1 DNASE1L3 EDIL3 EDNRB ESAM FLT1 HSP90AA1 HSP90AA4P HSPB1 HSPH1 ICAM2 IGFBP4 JUNB NHERF2 NRP2 PLVAP PRCP RAMP2 RGCC RHOB SPARC
